PMC5331692-13045 2017 431 MOESM2 ESM.docx-0-ABL1 ABL1
Homo sapiens, Enrichr library Rummagene kinases

Study: PMC5331692
Set type: gene sets mined from supplementary tables of open-access papers
Resource: https://rummagene.com/

Genes (11):
- BRAF (B-Raf proto-oncogene, serine/threonine kinase)
- CUX1 (cut like homeobox 1)
- FANCA (FA complementation group A)
- IL7R (interleukin 7 receptor)
- MPL (MPL proto-oncogene, thrombopoietin receptor)
- NSD2 (nuclear receptor binding SET domain protein 2)
- PDGFRB (platelet derived growth factor receptor beta)
- SUZ12 (SUZ12 polycomb repressive complex 2 subunit)
- UNC13D (unc-13 homolog D)
- XPO1 (exportin 1)
- ZMYM3 (zinc finger MYM-type containing 3)
